# B630019A10Rik

Organism: Mus musculus
Source: miEAA, NPInter mature

microRNAs (11):
- mmu-miR-24-3p
- mmu-miR-5124b
- mmu-miR-6361
- mmu-miR-6369
- mmu-miR-6370
- mmu-miR-6410
- mmu-miR-6413
- mmu-miR-6901-5p
- mmu-miR-7220-3p
- mmu-miR-7a-5p
- mmu-miR-7b-5p
